Set: Haemophilus influenzae
Species: Homo sapiens
Database: Enrichr library Rare Diseases GeneRIF ARCHS4 Predictions
Set type: genes associated with a disease
Resource: https://www.ncbi.nlm.nih.gov/gene/about-generif

Genes (200):
ABTB1, AC018755.18, ACSL1, ADAM8, ADGRE2, ADGRE5, ADGRG3, ALOX5, AMPD3, AOAH, AP5B1, APBB1IP, APOBR, AQP9, ARAP1, ARHGAP27, ARHGAP30, ARHGAP45, ARRB2, ATG16L2, BCL3, BCL6, C5AR1, CASP5, CCR1,
CD300LB, CD4, CD53, CD68, CDC42SE1, CEBPB, CFP, CHST15, CLEC4E, CLEC7A, CSF2RB, CTSS, CYBA, CYBB, CYTH1, CYTH4, DOCK2, DOK3, DPEP2, EFHD2, EHBP1L1, EHD1, ELF4, ELL, EMILIN2,
EVI2B, FCGR2C, FCGRT, FGR, FMNL1, FPR1, FPR2, GBP2, GLT1D1, GMIP, GNAI2, GPSM3, GRK2, HCAR2, HCK, HCLS1, HELZ2, HK3, HLA-A, HLA-B, HLA-C, HLA-E, IFNGR2, IL10RA, IL17RA,
IL4R, IL6R, IRF1, ITGAM, ITGAX, KDM6B, KLF13, LAPTM5, LCP1, LCP2, LGALS9, LILRA1, LILRA6, LILRB1, LILRB2, LILRB3, LITAF, LRP10, LRRC25, LSP1, LYN, MAN2B1, MAPKAPK2, MCL1, MGAT1,
MOB3A, MPEG1, MVP, MX2, MXD1, MYD88, MYO1F, MYO1G, MYO9B, NADK, NAMPT, NBEAL2, NCF1, NCF1B, NCF1C, NCF2, NCF4, NFAM1, NFKB2, NINJ1, NLRC5, NOD2, NPL, OGFR, OSCAR,
P2RY13, PARP10, PIK3AP1, PIK3R5, PILRA, PLAUR, PLBD1, PLCB2, PLEKHO2, PPM1M, PPP1R18, PRKCD, PTAFR, PTPN6, PTPRE, RASGRP4, RASSF5, RELB, RELT, RHOG, RIN3, RNF149, RNF19B, RPS6KA1, SBNO2,
SECTM1, SH3BP1, SHKBP1, SIGLEC14, SIGLEC5, SIGLEC9, SIRPA, SIRPB1, SIRPB2, SLC11A1, SLC15A3, SLC43A2, SMAP2, SPI1, SQOR, STAT6, STK40, STX11, STXBP2, TAP1, TBXAS1, TCIRG1, TEP1, TFEB, TGFB1,
THEMIS2, TLR1, TLR2, TLR4, TLR8, TMEM127, TNFAIP2, TNFRSF10C, TNFRSF14, TNFRSF1B, TNIP1, TOM1, TREM1, TRIM25, TYK2, TYMP, UNC93B1, VASP, VAV1, VNN2, VSIR, WAS, WIPF1, ZC3H12A, ZDHHC18
